Gene list: GOBP_PROTEIN_ACTIVATION_CASCADE
Species: Mus musculus
Database: MSigDB 2026.2.Mm, GO biological process
Description: protein activation cascade
Exact source: GO:0072376

Members (29):
Rasal2, Klk1b1, F12, Flna, Itgb3, Fbln1, Gp1bb, Hpse, F13b, Apoh, F2, F8, F11, Prcp, Pdia4, Gp5, Gp9, F13a1, Thbs1, Fga, Armh3, Gp1ba, Fgb, Klkb1, Fgg,
Fn1, Ccser1, F9, Mvp
